# positive regulation of fatty acid oxidation

Organism: Bos taurus
Source: Gene Ontology annotations
Aspect: biological process
Evidence codes: IBA biological aspect of ancestor; IEA electronic annotation

Any process that activates or increases the frequency, rate or extent of fatty acid oxidation.

Genes annotated directly (2):
- KLHL25 (kelch like family member 25): involved in, IBA
- GDF15 (growth differentiation factor 15): involved in, IEA

Further genes annotated to more specific terms (6):
- IRS2 (insulin receptor substrate 2)
- IRS1 (insulin receptor substrate 1)
- TWIST1 (twist family bHLH transcription factor 1)
- MTLN (mitoregulin)
- PLIN5 (perilipin 5)
- ABCD2 (ATP binding cassette subfamily D member 2)

Identifier: GO:0046321
Synonyms: up regulation of fatty acid oxidation; up-regulation of fatty acid oxidation; upregulation of fatty acid oxidation
Parent terms: is a positive regulation of fatty acid metabolic process; is a regulation of fatty acid oxidation
Regulates: positively regulates fatty acid oxidation
Child terms with annotated genes: positive regulation of fatty acid beta-oxidation (6)
